Organism: Homo sapiens
Source: Gene Ontology annotations
Aspect: molecular function
Evidence codes: IBA biological aspect of ancestor; IDA direct assay; IEA electronic annotation; IGI genetic interaction; IMP mutant phenotype; ISS sequence or structural similarity; NAS non-traceable author statement; TAS traceable author statement

Genes annotated directly (27):
- KCNH3: enables, IDA PMID:10455180; IEA
- KCNJ6: enables, IDA PMID:10659995; TAS PMID:7796919; IEA
- KCNJ13: enables, IMP PMID:39951488; IMP PMID:9620703; NAS PMID:9738472; IEA
- KCNN3: enables, IDA PMID:12382077; IEA
- KCNJ11: contributes to, IBA | enables, IEA
- KCNK6: enables, TAS PMID:10075682
- KCNJ14: contributes to, IBA | enables, TAS PMID:9592090; IEA
- KCNH7: enables, IDA PMID:32723862; IBA
- KCNH6: enables, IBA
- KCNJ10: enables, IMP PMID:20651251; IEA
- KCNH2: enables, IDA PMID:10790218; IDA PMID:12063277; IMP PMID:14525949; IDA PMID:18559421; 8 more
- KCNJ8: contributes to, IBA; IEA | enables, TAS PMID:7890693; IEA
- KCNN1: enables, IDA PMID:12382077; IEA
- KCNJ9: contributes to, IBA | enables, IEA
- KCNJ1: enables, IDA PMID:7929082; IEA; ISS
- KCNJ3: contributes to, IDA PMID:12297500; IDA PMID:20560207; IBA | enables, IEA
- KCNJ12: enables, IDA PMID:20921230; IEA
- KCNJ2: enables, IDA PMID:11371347; IDA PMID:12086641; IMP PMID:15761194; IMP PMID:15922306; 11 more
- KCNN2: enables, IDA PMID:12382077; IEA
- KCNK1: enables, TAS PMID:8605869
- KCNJ18: enables, IDA PMID:20074522; IMP PMID:21665951; IEA
- ABCC9 (ATP binding cassette subfamily C member 9): contributes to, IEA
- KCNE2: contributes to, IDA PMID:10219239
- KCNJ15: contributes to, IBA | enables, TAS PMID:8995301; IEA
- KCNJ16: enables, NAS PMID:11060447; IGI with KCNJ10 PMID:20651251; IEA
- KCNJ5: contributes to, IDA PMID:12297500; IDA PMID:20560207; IBA | enables, IMP PMID:22628607; IMP PMID:24037882; IMP PMID:27099398; IMP PMID:27293068; 2 more
- KCNJ4: enables, IMP PMID:7576658; IDA PMID:8016146; TAS PMID:8016146; IDA PMID:8034048; 2 more

Shown not to apply (1):
- KCNH2 : enables, IDA PMID:18559421; IDA PMID:9765245

Complexes and other annotated entities (4):
- HCN4 channel complex: enables, NAS PMID:20829353
- HCN1 channel complex: enables, NAS PMID:16043489
- HCN3 channel complex: enables, NAS PMID:16043489
- Inward rectifier potassium channel 13 complex: enables, IDA PMID:9620703

Further genes annotated to more specific terms (1):
- ABCC8 (ATP binding cassette subfamily C member 8)

GO term: inward rectifier potassium channel activity
Enables the transmembrane transfer of a potassium ion by an inwardly-rectifying voltage-gated channel. An inwardly rectifying current-voltage relation is one where at any given driving force the inward flow of K+ ions exceeds the outward flow for the opposite driving force. The inward-rectification is due to a voltage-dependent block of the channel pore by a specific ligand or ligands, and as a result the macroscopic conductance depends on the difference between membrane voltage and the K+ equilibrium potential rather than on membrane voltage itself.
Identifier: GO:0005242
Synonyms: Kir channel activity
Parent terms: is a voltage-gated potassium channel activity; is a ligand-gated monoatomic cation channel activity
Child terms with annotated genes: ATP-activated inward rectifier potassium channel activity (5); G-protein activated inward rectifier potassium channel activity (4)
